# NKX2-2 (NK2 homeobox 2)

Organism: Homo sapiens
Source: ChEA3 tissue library, muscle
Content: genes co-expressed with the factor in samples of this tissue

Co-expressed genes (300):
BARHL2, CKMT1B, ZIC5, HOXD13, SPDYC, MNX1, NKX2-8, CRYGD, RPS2, RP5-862P8.2, CKMT1A, HMX2, RBM11, EXO1, MAP7D2, NKX2-1, CDC7, NMU, NKX2-4, ZIC2, SFTA3, RADX, IRS4, PRDM13, CDC25A,
RP6-24A23.6, FOXG1, RNF138, DMBX1, PDX1, CAMKV, RFC5, FOXB1, DLX4, GSTM3P1, FANCI, GFI1, GLA, PARP1, SLAIN1, FOXC1, KLRG2, NUP210, RPS4X, DHFR, AP000936.1, USP1, MZT1, RP11-819M15.2, RFC3,
CDC45, CDT1, PYGL, NUP205, NCAPD3, FANCD2, DTL, RDM1, MAGEB2, NCAPG2, PLAC1, CSNK1E, UTF1, H2BW1, RNASEH2A, TP73, ASF1B, RRM2P3, BLM, CALCB, SMC1A, AC007919.18, AGK, HMGN2, ALG6,
LBR, PRELID1P1, ANKRD34B, FANCA, BEX5, CBY2, GLB1L2, HPRT1, E2F6P4, YWHAE, MAD2L1, CARMIL3, CDC6, NUP62CL, SMIM45, EN2, CDK2, MYT1, SCML2, DUSP9, E2F2, NKRF, CD19, AC091654.7, NUP133,
HAUS6, HMX1, RRP1B, ZBTB33, BEND4, PRSS30P, RAD54L, PMAIP1, MYBL2, MCM4, EEF1G, BCOR, ERO1B, FOXRED2, RAB6D, ZWINT, SLC27A2, RFC2, CRYGFP, RHBDL3, DARS2, LARGE2, GLO1, TIMELESS, ESX1,
DCLRE1A, SYNGR4, COCH, PRR14, MCM2, HEY1, HOXD10, HMGN1P35, SCML1, SRP9, CKS1BP3, RUMY4, PCNA, RPL36A, RP11-746P2.3, TICRR, SLC35B4, NEMP1, MCM3, MIS18A, HDAC1, DDX12P, CASP2, INTS14, MAPK8IP2,
AD000091.3, ERCC6L, FBXO5, BORA, DONSON, SHISA8, RP11-599J14.2, EME1, ZCCHC12, CDCA5, RAD51AP1, HMGN2P6, MCM10, TMEM106C, GINS1, RP11-889L3.4, ARF1, SP9, SNRPB, PRC1, RRM1, RUMY2, SPINK2, GLDC, RPSA,
SERBP1, NUSAP1, FEN1, XRCC6, RPL4, RBBP7, HNRNPA1, PTGES3, RP11-423H2.1, POLA2, POU3F2, MAGEB18, PAX9, CCT4, UPF3B, NCAPH, CCSAP, RPL39, CLPSL2, HOXA5, RHOXF1P3, CDK1, RECQL4, ESPL1, HMGN1,
BRCA1, FAM199X, RUMY1, GPR180, ZIC3, MAP7, HMGN2P31, FANCG, NUCKS1, TROAP, GRK6, RPL7A, GRID2IP, RBBP4, PKMYT1, P2RX2, DSN1, SEPTIN3, RNF40, RP11-22B23.1, TOMM20, SNX10, PRSS16, DEPDC1, SASS6,
DDX11, FIGNL1, ZNF24, HBQ1, PPP1R8, CNOT6, HASPIN, PRPS1, NEIL3, RPA2, JAKMIP1, EMX1, CCDC117, GEMIN4, RPRD1A, EDARADD, CCNE2, LIG1, GMNN, TAF5L, CENPU, CENPH, MMD2, MCM7, ACAD11,
TCF19, PABIR2, YARS1, C9orf40, PSPC1P2, GART, RHOV, HOXB9, GPR27, SSRP1, CHTF18, JPT2, DESI2, C1QBP, GPRASP2, MDC1, RPL8, GPR160, GTPBP3, DIS3, SMC4, FMR1, POM121L2, MTFR2, RFC4,
GLS2, RAC3, TUBG1, CDCA7, ASNS, PHGDH, IQGAP3, ISL2, HNRNPA2B1, BARX2, ZBED10P, SLC25A35, RPL7L1, CBS, FOXM1, TCOF1, RFWD3, CITED1, H1-0, BIRC5, MCM6, PRIM1, HNRNPA1P26, BEX2, NDC1
